Organism: Homo sapiens
Source: ChEA3 tissue library, heart
Content: genes co-expressed with the factor in samples of this tissue

Co-expressed genes (300):
AC072061.2, RP11-307O1.1, RP11-756G12.1, AC073325.2, RP11-13A1.2, RP11-291C6.1, CCT8L1P, RP11-111N20.4, RP11-492M19.3, MRPL42P6, OR1L6, RP11-66N11.6, RP11-432M8.12, CTD-2287O16.3, RPS11P1, RP4-733B9.1, RP11-48B3.2, RP1-321E8.5, RP5-860F19.8, AC079112.1, MTATP6P13, NF1P6, RP11-241K18.2, AC004129.7, RP11-781P14.3,
KB-1125A3.10, CTD-2278B20.1, KB-1572G7.4, RP5-944M2.4, RP11-411G2.1, IMMP1LP2, RPL39P33, RP11-857B24.3, NTF6B, CDC42P2, AC006499.4, RP1-200G19.1, H3P26, RP11-272P10.3, CFL1P8, FOXR1, RP11-1324A7.2, IRGC, RAP1BP2, RPL7P55, MRPS35P2, MRPL49P2, NANOGP6, KRTAP7-1, AC139085.2,
RP11-109M19.4, RPS3AP23, RPL37P10, RP11-302K17.3, SNRPCP1, RPS27P27, RP11-178A10.3, RPL6P8, PTP4A1P4, RP11-397D21.1, OR13C8, RP11-5P18.3, CTD-3244O18.5, RP11-91A18.1, ANKRD36P1, GRAMD4P4, TSEN15P1, OFD1P18Y, ARF4P2, COX6B1P1, OR2L2, PGAM5P1, AC016831.3, RP11-204E4.4, RP11-583F24.3,
RP11-124D2.1, RP1-172N19.3, RP11-340I6.5, RPL39P, RP11-555K2.2, RP11-144C9.1, RANP2, ZNF619P1, METTL8P1, HMGA1P7, AP000593.6, RPLP0P1, RP3-431A14.4, RP11-553E24.1, PGGT1BP2, PCNPP2, AC022819.1, ACTN4P2, RP11-857B24.2, RP11-288C17.1, HNRNPFP1, RPS24P18, RPS26P43, RP11-66N5.2, MTATP6P21,
MARK2P15, KB-1125A3.13, OR6J1, RP4-663N10.2, HMGB3P23, GS1-124K5.7, RP11-715F3.1, RP11-463M16.5, OR1J4, RP11-432I13.5, IL31, MESTP2, RP11-745H7.1, AC006499.5, AP001258.5, RP11-312P21.2, SPATA31E1, AC013268.4, OR14K1, AKR1B1P6, AC006499.6, ZNF299P, RP11-331H2.3, DEFB130A, RP11-1236K1.1,
SNRPCP17, AC139712.2, MTCO1P5, MTCO3P16, RP5-827A12.2, EEF1A1P39, TRAJ37, RPL7P43, RP11-184B22.2, CYCSP5, FABP5P12, AC079741.2, AC092638.1, AL356806.3, TUBAP1, AC092384.1, RP11-1021O19.2, PCNAP3, RP11-125O5.2, RP4-655L22.4, RP11-56L13.4, H4C10P, CDRT15P10, SERPINA2, NATP,
HMGN2P11, GAGE2E, CT47A6, CT47A10, CT47A2, CT47A3, CT47A4, CT47A5, CT47A8, CT47A9, RP11-96C23.12, AC074375.1, PPIAP28, SLC6A18, CYCSP23, RP11-775L16.1, RBMX2P2, AC024937.2, FAM166AP4, NEK2P2, RP3-477O4.5, AC006499.1, RPL21P41, RP11-291H24.1, OR11Q1P,
RP11-690C23.3, TRGV6, AL355480.4, FABP7P2, RP11-438N5.2, AC073135.3, RP11-767C4.1, RP11-324F21.1, TAAR1, RP5-984P4.1, RP11-331F4.1, NDUFB4P8, RP11-231C14.8, CCL1, MTCO3P2, ATP6V1G1P2, RPL7L1P5, AKR1B1P2, OR7E5P, KRTAP4-8, RP11-321E2.10, BRWD1P3, RP11-640M9.4, LIPT1P1, RP11-460B17.1,
TSPY12P, RPL23AP33, C6orf15, SUMO1P2, RPS12P2, RP11-368J21.4, SPACA1, CTBP2P5, CSPG4P3Y, CSPG4P4Y, DEFB4A, RP4-654H19.2, RP11-757O6.4, SPA17P1, RP5-859I17.3, CRIPTOP4, RP11-702M1.2, CTC-360J11.5, RP11-124G5.1, AC013403.13, FTH1P27, OFD1P2Y, RP11-107P7.1, RP11-143N13.3, FNDC3CP,
RP11-438O11.1, RAD23BP3, RPL23AP72, AC073264.6, ENPP7P13, RPL9P15, KRTAP21-2, RP11-618I10.2, CDC27P2, GAPDHP34, KRTAP3-3, KRT8P38, OR2T10, CTB-187L3.1, HMGB1P25, CTD-2313J17.3, RP11-161N3.3, CTB-60B18.15, HMGN1P9, SSU72L4, CTB-49A3.1, MARK2P6, HMGN1P30, RBMY1HP, RP11-336N8.1,
RP13-60P5.2, PAICSP2, ATP5MFP1, RP11-429P7.1, RP11-118N24.2, ATP5MC1P1, RP11-59H7.1, GLTPP1, SERPINA13P, WI2-2118C23.2, UBE2V2P1, SAP18P3, RP11-311H10.7, SLC25A15P4, RP11-325K19.6, RPS27P5, SPTLC1P4, TRBV5-8, OFD1P1Y, RPL7AP12, IGKV2OR2-10, MTND5P4, OR5G3, RP11-385N17.3, RBPJP2,
GPR119, SDR42E1P3, CYCSP41, HMGN2P39, AL133247.3, RPA2P2, RP3-407E4.2, RP11-356C4.6, WBP1LP6, RPL35AP21, RP11-107G24.3, CTD-2350C19.5, HMGN2P13, KRTAP1-3, RP11-815I22.1, SSMEM1, NOS2P1, AC074121.4, CCT7P2, RP11-147B8.1, LIPK, MRPS16P2, NDUFA5P1, RP11-504E21.1, RP11-146D12.5

Transcription factor: FOXD4L3 (forkhead box D4 like 3)
